SRF (serum response factor) (part 4 of 4)
Homo sapiens, TFLink, small- and large-scale evidence

Targets, continued:
EML6, CNPY1, COG1, AP3B1, NFKBIL1, AAMP, HAGH, UROD, RBM11, IKZF5, STN1, AMBRA1, PCGF6, RALYL, MRPL40, N4BP2L2, CSNK1G1, ZNF264, TBCCD1, FBXW8, TYSND1, RUFY4, MRPS5, NDUFA13, DCC,
YAP1, IFT122, TLX3, RAB3GAP1, TENT2, ZNF514, RIMOC1, NDUFC2-KCTD14, DDX17, ERF, ZDHHC8, AP1M2, MAPK12, CPT2, RNF14, GSE1, KRI1, WDR45, TRBV14, CDK4, GVQW3, TPGS1, ABCA13, CCDC22, UGGT2,
TRIM9, HNF4G, NPTN, YWHAH, VCP, RAB22A, FAM177A1, FOXP1, MAST4, PLA2G15, BICRA, HSCB, HIP1R, FIRRM, DENND5B, CASC3, ZNF585B, MRPL55, CSGALNACT2, PCDH8, CDKAL1, RUMY1, CLDN23, ANXA9, PRMT2IP,
SNAPC3, GIPC1, TCTN3, HAUS2, CRIPTO, FMC1, CD52, KLC1, RTN4, ARHGEF4, NNMT, TNFRSF1B, NELFE, GPR20, ACSL5, OCEL1, PRSS12, SERP1, PYCR1, RNF167, CENPS-CORT, ANKLE2, PAK3, MYO1H, SURF4,
DTNB, ZNF880, NOSIP, SHLD3, CHD8, NECTIN2, LRRC3C, MMP24, HTT, THSD4, UCKL1, NAA80, ZC3H13, DNAJC8, PLPBP, PTPN14, TJP3, ZNF786, BCL10, SLC39A14, GDPD3, SYNGAP1, ZFP3, MED6, TRAJ7,
RPS27A, PCK1, TMEM114, IL18R1, NICN1, SIRPA, ACTN4, GNG12, PCDH19, ZC3H8, GLA, IQCC, USP6NL, DEK, PHF8, PALM3, RORA, PIGQ, LRBA, GAREM2, SAMD8, NR6A1, GLI2, MYO19, NAALADL2,
ZNF706, ZNF391, PRRT1, CDC25B, UNKL, DEPTOR, COMMD10, POLA1, SCD5, MYCBPAP, NUB1, LMOD1, BDNF, MMP14, RGS22, WIPI1, POLN, MEF2A, AK6, CHDH, HYOU1, KMT2E, CMTR1, POLR1H, CYSRT1,
ZNF695, ABHD5, PIM2, TMED7, SLC37A1, CDH17, UBALD1, YJU2B, SH2D3A, VPS33B, KDM4D, DNAI1, AK7, TRIM11, NFE2L2, TRIM65, PFKFB1, EMC3, LRIG3, COX6C, CEP131, CGB7, TSHZ1, USP36, SMU1,
RUNX1T1, SWT1, PAN3, TOP2A, SLC25A6, ANXA4, USP1, AP3S1, CYP51A1, SSX2IP, NEK6, MEIOC, PCDHGA11, BCCIP, PLPPR5, GRN, SYNCRIP, MRPL16, GGCX, KNTC1, YPEL3, CENPF, SLC24A1, PFKM, ATP5ME,
NPTXR, ACIN1, NLRP12, PIK3C2A, PTGR3, XPA, THADA, TRAF4, CFH, ADRA2B, PIEZO1, APBB1, STYX, GABARAPL1, CDCA8, PPIP5K2, AKAP19, NPHP3, FOLR3, AQP7, CPA3, H1-3, SMAD5, KBTBD8, OSGEP,
PTPDC1, CCDC57, ATP6V1B2, ISYNA1, PLIN2, CRABP2, CRELD2, MRPL39, TUNAR, ZC3H7B, ING3, NHP2, UEVLD, HSF4, TCAF2C, WSB1, MOCS3, BNC2, MAPK8IP1, CCR9, OTOP2, BRSK2, MAST1, ZC3H12D, IL1RAPL2,
FANCD2, GFAP, RNF145, CTNNA1, TSPO2, SH3BP5, SCARB2, DYNLT5, TSHZ3, SERTM1, SVOP, MRPL15, NHSL1, CCR7, TIMP3, DNAJB14, STMN1, RSPH14, NGLY1, CNPY3, SLC35E1, LRCH4, POGLUT1, MYCT1, THRA,
VHL, UTP15, SP3, SRRM1, EXT1, NEDD8-MDP1, LARP4B, RTL10, SLC6A6, OSBPL3, ZCCHC14, ANXA3, POU5F2, STIP1, HAPLN1, DNAH11, SPOUT1, SLCO4C1, NMT2, EIF5B, ERGIC2, CRAT, CRYGN, PLEKHH3, SLC8A3,
EEPD1, PPID, SPI1, ELP5, TUFT1, RABL2A, TTC33, CAP1, ZNF548, MTRF1, METTL15, OFD1, WAS, ANKRD53, GPR62, PITX2, GLT8D2, FHIP1A, ZNF569, PCDHB8, SETBP1, MAP2K4, POMGNT2, MACROH2A1, FZR1,
WBP2, CENPE, MMADHC, DHPS, NSMCE4A, LZTR1, ZNF772, TSC1, ZBTB41, HUWE1, KALRN, SPEF1, ROR1, SREK1, DROSHA, ANO1, NIBAN1, MFAP3L, CLSTN2, SAT1, CDKN2D, DTX1, HDIP1, TTC7A, EML2,
KLHL27, ZUP1, ABI3, COX16, NTMT1, DNAH1, BBS4, CDK18, CD68, MATN4, GARNL3, SLC39A13, NRXN3, ZMAT2, B9D1, VPS16, INKA2, MBNL1, MMUT, ATXN3, ABHD8, SPHK2, ANAPC13, REDIC1, G2E3,
ATXN7L3, ESRP1, TMEM38A, FAM220A, MPRIP, SRGN, FOXD1, SH3RF1, TXN, MACC1, RSF1, TBC1D31, DCAF15, NANS, RUNDC1, SLC25A45, DNAJB5, SH3BP5L, SSH2, ADAM9, H1-2, NUDT16L1, SHISA4, MEIS3, SYCP2,
PPP1R35, HNRNPK, COX15, HINT2, FBXO44, CD79A, APEX1, RAB35, ELOA3DP, YJU2, CDC16, MLLT1, SERPINA5, INIP, RAD50, GTPBP2, ODAD4, MRPL54, ARHGAP42, IGSF9, ZNF805, TMEM167B, CUX2, RBM27, RUBCNL,
TRIM69, ALG3, RIN1, IRAK2, ATL2, EXOSC6, ZNF107, TRAJ12, RMP64, HECW2, ATG13, SCNN1G, PCDHB6, ALOXE3, ACAP1, RAC3, ANKS6, PATZ1, LIN9, SIRAL1, TRO, COX7B, BRWD3, ZNF331, TMEM266,
METTL17, PIAS2, EFEMP2, ZNF524, BTBD19, STXBP6, SLU7, DEF6, MYCN, SLC5A10, H1-4, SLC25A25, COX8A, CCL4, H3-3A, ETAA1, LARS1, HSD17B12, UST, ZBTB8B, C11orf68, TDRD12, SREBF2, RPS28, TPCN1,
SMAD7, ATP6V1E1, SETDB2, KLF13, DNAJB12, CREB3, SELENOF, LGALS1, RNF38, ZNF280B, CYP3A43, MLXIPL, KIF7, BNIP1, DZIP3, MEIS2, PSMD8, NXT2, BORCS8, ASCC3, TOR1A, DAD1, ITPR2, MAFB, DAP3,
C22orf15, PLXNB2, SLC35B1, TRAF3, MTRFR, ADAMTS6, TRAV8-3, COXFA4L3, NFASC, NUMBL, ARHGAP17, KMT5B, CENPM, BRD3OS, APC2, ALDH1L1, CLDN16, ZBTB16, LEPROT, SUPT6H, PALS2, HSF2, LRRC75A, BYSL, COPZ2,
CLDN12, WDR83, CREG1, FAM117A, PKD2L2, LIN52, CEBPZ, ZNF823, PCP4, TRBV20OR9-2, SNN, DDX6, UGGT1, GPR21, NID1, SNAI1, MRPS10, ORAI3, SEMA4F, ATP1A1, EPHX2, LAMTOR3, SKA2, BMP8A, NOP14,
RFX8, ERVW-1, PDCL3, PTK2B, ZNF473, SVIP, HAPLN2, SOX7, CENPQ, NBPF10, KAT5, SHARPIN, SLF1, NOS3, MAP4K3, RIGI, TLE3, TMEM132E, GPR34, PDE8B, ATP6V0A4, NBN, TMEM216, ARHGEF1, CNKSR3,
TRAPPC1, UBA52, GRIN2A, CCDC9B, BCAT2, RAD51AP1, MSL1, GALNT3, TAS2R14, AP3D1, RARS1, CHLSN, TRAJ23, PARP12, ANKRD20A4P, MACO1, UFSP2, RNASEH2C, DLGAP4, SMCP, CBR1, EPN1, DUSP19, AP4E1, CSMD3,
RBKS, RAB39B, APOBEC3B, ADSS2, PDP1, TNNI3K, TCEAL1, ST3GAL5, C8orf44, AHCTF1, C3orf38, TRPC4AP, KCNQ3, RNPEP, TMSB15B, OARD1, NFAT5, FAM156A, APOO, NRXN2, ZSCAN22, CSTF2T, CCDC71L, IPO4, CD151,
CCNI2, PRAF2, NIPSNAP2, NQO2, FAM181B, GNG4, DNAJC13, SOS1, MAGEF1, SNX14, MED1, DMTN, SCAI, TMCO6, TNFRSF14, NDUFAF8, ETV6, AKAP5, CXCL6, GATA2, AKAP17A, ZNF507, WDR27, MINK1, PRC1,
GCHFR, STYK1, MYL6B, DAPK1, JPH3, CHGB, CLSTN1, HACD1, KIF4A, SESN3, ALG10, BBLN, LCE3A, IKBIP, BRF1, PEX13, NUCB1, ZNF605, CD164, IGF2R, FOXM1, KCTD11, GSK3B, PHKG2, TMEM131,
CCDC169, HCFC1, CCDC146, ANAPC7, ZFHX3, MGME1, SMS, SYTL2, TAB2, ZNF205, SF3B6, GLIS3, TWIST1, GRAMD1B, PDF, ACOX2, GTF2A1, RGPD5, LOC100505841, MESD, DYNC2LI1, HAUS6, MAPKAPK3, ORMDL2, MBNL2,
STRBP, PDIK1L, IGF2BP2, SS18L1, ALDOC, LCLAT1, TMEM184A, MEGF9, ASCC1, CENPT, SH3GL1, RPS18, AHSA2P, FANK1, XRN1, CASQ1, PCDHGB4, CBX8, HSPB6, MYCBP2, CACYBP, ACTA1, TRGV8, CA3, TMEM208,
RPS10, GON4L, CPD, MIEN1, PLTP, SLCO3A1, ATP6V0B, AFG1L, BTG4, PRODH2, LRRC58, URGCP, EIF2A, SNX27, FASTKD3, RPL23A, SYN3, EPHA1, UPP1, LINS1, ZNF341, LTA4H, FOXP2, EEF1D, RAD21,
MAEA, SNX2, FN3KRP, FBXO2, PGPEP1, FOXC1, CFAP144, SATB2, LRP12, ACHE, TBCA, CLEC7A, RPL30, DHX15, PDPK1, OTUB1, RALA, PTOV1, ZBED3, VILL, TCTA, ANKRD2, CMTM4, CCSER2, CELA3B,
GLDN, AKR1B15, MPPE1, FUCA2, THUMPD1, TRBV20-1, KLHDC8A, TM2D3, ZNF557, ACE, ZNF17, PLIN4, NSUN5, PPAN, CHURC1-FNTB, ZNF154, HSPG2, CEP41, NPAS2, CCNL1, RAD1, TGFB1, FCF1, COA4, KCNH4,
CCL15-CCL14, RXFP3, NCAPD3, POLE2, KLHL17, WRNIP1, CDK2, TEP1, HSPA4L, MDM2, SSTR4, KLC2, CS, MTHFSD, SPRED2, ECSIT, ADARB2, FAM78A, ARID4B, CHM, GINS4, ELOVL2, POLB, MAN2A2, PTK7,
IRAK4, CLPTM1, GPR132, NME5, ZFTRAF1, FUNDC2, USPL1, PDIA3, TIMM22, FLVCR1, MTTP, TTC13, GOLPH3L, SRRM2, ERC2, CNPY4, UGP2, TRAV36DV7, INVS, ZNF829, PLEKHJ1, PTPRZ1, VPS45, SRD5A3, NOL11,
CFAP221, ZNF496, TMOD4, ITPR3, IL17RB, LIG1, KIAA2013, ARL11, GCKR, IDI1, SRSF4, CACNB3, CWF19L2, SYBU, MAP3K11, TERF2, OST4, CERS2, HADH, RASGEF1B, TRA2B, MAL2, WIPF2, KIRREL3, RIPK4,
FRAS1, SLC1A1, LPAR2, FAM133B, REST, TESMIN, ZNF518B, MFSD6L, PTK6, MRPS11, POFUT3, MRTO4, RPL32, CD6, MFGE8, GPR158, TMEM177, INTS1, MYOF, GNAZ, WWC3, SMNDC1, DBN1, FBXW7, ENTPD6,
BAIAP2, GTF2IRD2, SLC37A2, ZNF875, HNRNPUL1, TRABD2B, CLASP1, COQ10A, RIOK1, TSHR, LEO1, PSPC1, DGKH, FSD1L, RFC3, SIN3B, DNAL4, ARNT, SDK1, ADM, C9orf78, EHBP1, PIGBOS1, CAPRIN1, MIEF2,
ZGPAT, CIC, DDHD1, ENHO, GYG1, CNMD, FGA, CSNK1D, STARD6, HELQ, NR1H2, ERI1, CBFA2T3, DDAH1, CSTF2, MOV10, APMAP, VDAC2, AKAP13, SSNA1, KLRK1, LMX1A, PGS1, CASP6, IDS,
FUT9, SETD4, ITGB4, SRBD1, AHRR, SEC23B, KANK4, CCL22, TNIP2, CNTNAP2, VPS11, NAT10, FGF7, HSDL2, SFTA3, SLC25A46, PURB, CTCF, USP22, DNMT1, UTP11, AIFM2, MLLT10, DUSP2, UBE2E3,
GPER1, HNRNPA3, SLC37A3, PDE4C, TRAV17, TRAF7, FOXO4, RERG, GGH, POMGNT1, OR51D1, TKFC, RUVBL2, BLTP3A, STAT1, CPEB1, GNG5, OLFML2A, UBE2B, STAT6, FOXN3, TEAD2, NPHP1, DHFR, DBP,
CYB5D2, CTSV, IQCE, LIN7B, TESPA1, TMEM86A, SLC29A3, AOX1, SDK2, STX5, SENP3-EIF4A1, B3GNT7, HPS1, EN2, HAS3, SYT14, TMTC4, SBF2, LRRC3B, MAN1B1, VIT, NT5M, RPL34, PITPNM2, TLR1,
FAM229B, SLC66A1LP, YPEL5, POLR2M, EDARADD, ANKHD1-EIF4EBP3, SLC29A4, MCEE, GADD45G, ETS1, CCDC38, NAGA, SNTG2, MT3, ZYX, FAM110C, CYB561D1, PPP2CA, STK26, RGS9, CCDC6, BTN2A1, BEND3, RANBP9, ARL8A,
WDR75, ZFYVE9, PALD1, TUSC3, GABPB2, HS2ST1, TMEM256-PLSCR3, C16orf86, TUBGCP2, ILRUN, CBLB, OPA3, BCL2L13, ARPC2, RFX7, PRKCA, ANAPC5, CLYBL, IRX2, MS4A6E, BASP1, TSEN15, FABP1, TM6SF2, TENM4,
SMUG1, ZSWIM7, ABCC5, ITGA7, CRTC3, C5AR1, FDX2, ERC1, TECPR1, PEX1, PLEKHG5, FANCL, RPUSD2, TCAIM, RACGAP1, NOTCH1, POLR3G, COQ7, NHLRC1, ATG4C, CCDC8, TMEM200B, MAMLD1, SDR39U1, ZHX3,
PSMB8, PER3, ENDOV, STIL, KLHL21, VTI1B, RAB2A, MAP7D1, PTPRF, EEF2K, PET100, AAK1, MCOLN2, PNPO, BCKDHB, USP40, CCDC163, FBXO45, MTFR1, TTLL5, SMAP1, ZIC4, KLF10, ZIK1, RCVRN,
MUS81, LAMP3, POLR3D, SNRPF, ATP5F1E, CALM2, HOXB5, TBL1X, GNAL, SRCIN1, AMOT, TOM1L2, GPR107, GTF3C6, DNAAF10, PLAGL2, MOGAT3, ECI2, AMN1, GATAD2B, CLCN6, QKI, MEX3B, SLC35D1, L3MBTL2,
TTC39A, NUP210, PDGFB, ZNF48, COX6B2, GDPD2, PROSER3, FBXL13, WFDC3, CHD5, FNIP1, UBIAD1, GLI3, PSAT1, GBE1, NEK11, MAGIX, TAF8, TAFAZZIN, TARBP2, MGLL, GRM2, PYROXD1, CD46, TMEFF1,
SPAG6, BCLAF1, NPTX1, PODXL2, ANKRD40, TSNAX, MTERF1, MRE11, LYSET, LLPH, ARMC7, ARHGDIA, TRAV13-2, GAREM1, MED20, PDE7B, CNGA1, CCDC138, PPP6R3, TMEM161B, SIGLEC6, ADNP2, EBNA1BP2, FYRD1, FGD4,
PCSK7, AGPS, S100A2, IFT172, LMO4, FHOD1, TIGIT, KIAA0513, POU2F2, TRMT10A, RNF19B, SOX18, ALPL, EPOR, CLN8, FBLN5, FBXO16, NISCH, PCGF5, RBM38, ANKHD1, TTL, SERPINA3, KCNG1, IGLV4-69,
AKAP1, ENTPD5, NRF1, BCR, MSMO1, METTL9, ASTL, SLC22A5, DIP2A, TRAV39, ZNF207, LCMT2, ZNF780A, ZNF528, LRP1, CYP26B1, LMNTD1, KDM5A, CTHRC1, QTRT1, ELOF1, SETD2, TRIM39, FOXP4, IQANK1,
CD63, RTN1, HSD17B8, LOC112694756, NCAPH2, ITLN2, GHDC, SVIL, CRADD, PIAS4, PGAP4, MTX1, CISD3, IGLV1-51, ZDHHC16, FAHD1, FNDC3B, MAP3K12, VPS37D, POPDC2, MYC, CNNM3, PLAUR, SLC35A3, TVP23B,
SPOCK1, KLK2, SYDE2, SCRN1, HLA-DPA1, PTPRT, ZNF155, ELAVL1, GDF5-AS1, GFRA3, CERS6, TMEM60, FZD7, C3orf86P, NOPCHAP1, PCDH15, UBQLN4, KCNS3, CCDC92, FGD6, ARL10, CHRM1, BANF1, INO80, PLEKHA3,
EPHA10, SINHCAF, TBC1D24, AP1G1, PHF5A, FGF19, LRR1, D2HGDH, NRDE2, DHRS11, ABCC2, MCM3, APLP1, HCN2, GPR15, CD276, PTP4A1, TEDC1, PRELID3A, MAP3K13, SLC30A5, RHBDL1, SLC24A3, TNFRSF1A, SETD3,
USB1, NSMF, UBR4, PITPNA, TMEM64, RUFY3, TRIM26, TPGS2, PCED1A, DNAJC7, CRYBG3, RBM22, TPD52, EGFR, DENND1A, CEP120, CXXC1, SF3B4, ZNF239, NRBP1, PRSS41, MAEL, ZNF565, POU3F4, VSIG10L,
USP20, MAPKAPK2, SLC60A2, TEX22, GCAT, SATL1, AAR2, HECTD4, KATNAL2, ATP5F1A, JADE2, IGDCC3, METTL18, PXDNL, NACC2, LIG3, ZNF644, MITF, HIPK1, WDR90, TBC1D15, TNFRSF12A, ELP2, NOP10, TBX4,
P3H4, NCAPH, MPZ, GLRA1, HPCAL1, CTSO, NBPF1, MYG1, FERRY3, ACBD4, GLS2, ZNF33A, CNOT3, RBL2, PGAM5, CROCC2, FCHO1, TANK, LRP11, KLHL5, CHEK2, EFNB1, EIF3L, WIPF3, ILF3,
NRG4, FBXO6, SPATS2, TIGAR, SUV39H2, FUBP3, RND3, ITGAE, TRAJ32, PIK3CB, BHLHA9, PDE9A, MED21, KLLN, XYLB, LRRC38, CUL4B, RENBP, SPHKAP, EGLN3, SCN8A, CDKN2B, MYRIP, TSTD3P, BUB1,
SMIM8, MRPL58, POLE4, CLNK, NUDT3, CIAO3, ACTN1, PRKD3, RPL36A-HNRNPH2, SOHLH2, PRKAR1B, H2AC20, TAS1R1, RAMP2, BDKRB2, NAGPA, RRP9, RAB7B, ARFIP1, CSRNP1, NIPAL2, PPM1E, TBL3, BSG, IGSF11,
TATDN1, CHMP4A, LRRC61, KICS2, MISP3, CDC25C, CDT1, TRA2A, MEDAG, ATOH8, C1orf216, ACTR10, RUBCN, PTGER2, LRCH1, NUCKS1, STK11IP, IFRD2, VGLL3, RPL15, CYP46A1, CORO1C, FAM53C, TRPC4, DMXL1,
TUBA1B, PIK3CA, HESX1, MYLIP, DGKI, DBNL, ZNHIT3, SNRPD3, WBP2NL, SYNM, MCAM, GMEB2, SLC10A7, EPPIN, PDCD2L, OTUD7B, MRPL57, CDK5RAP1, STK32A, P2RX4, HLA-DOA, RTBDN, LMO7, PELI1, HYI,
BLK, UBR3, CSNK1G3, YTHDC1, ZRANB2, SCAND3, MEOX2, ACY1, DEFB121, SORT1, PPP5D1P, RHBDF2, KSR1, BLMH, KIAA1143, CDC40, TMC1, C5orf67, XPOT, TPBG, SCO2, GPSM3, SMYD4, NAMPT, INF2,
FAT2, GET4, RFK, ACTR5, TXNL1, UBXN10, CHRNB2, RREB1, CDK2AP1, PRRC1, HERPUD2, KRT86, NEU2, PTN, ITIH4, MIS18A, ARIH2, HAPLN4, PCSK9, CYB561A3, PFDN4, DHX38, GPR146, KCNA6, MACROD2,
SERPINI1, PCGF1, TSN, DGCR8, DENND4C, MESP1, ZW10, ZNF25, ITGA1, DCTN2, TM4SF19, SGPP1, ZNF414, PLXDC1, NFKB2, VASH2, CEP95, DACT3, OGFOD2, FAM229A, NUDT6, CCDC134, LYRM1, NECAB3, PDCD2,
TIAM1, TMEM17, KCNK3, KRT8, FOXA3, USP39, ATP6V0D1, NRL, RNF144B, SEC24D, PYROXD2, NUP133, YTHDF2, PDCD10, SALL1, MAPKBP1, STK35, ATOSA, TMPRSS3, TDP1, ARHGEF40, ALKBH2, TAF1, SCRN2, CCNC,
AKNA, CABIN1, CEBPE, LPAR5, NUDT22, ANKRD16, LMAN1L, ACADVL, SLC30A4, BCAS3, ZNF878, TSPAN1, LHB, GNL1, FHL2, ACTN2, CAPN10, BEND4, PCDHGA10, EIF2B2, ANGPTL4, ERG28, FBXL6, COCH, PRNT,
SNAP47, MRPL53, GPATCH2, UBN2, SCHIP1, ADRM1, SKIC2, KIFC2, TJP2, MXRA7, PLEKHG6, C1orf105, TOMM40L, FKBP4, TMBIM1, UBXN6, LAP3, SCGB2A1, IL10RA, CKAP5, ZNF219, RAD51D, ZBTB35, HBS1L, TRAPPC14,
ZNF142, PSMG4, RBM34, HSD17B14, CST6, MDM4, FAT3, NTSR1, TBCE, CDC37, KLHL2, LOC102723971, RPL26, SCG3, GNPDA2, EAPP, BEND7, MRFAP1, KCTD19, TTC28, RGS14, ANXA11, BCL2, NCOA7, HNRNPLL,
DOK7, PAQR8, NUDT19, WDHD1, TUSC2, HM13, NEK4, NFE2, MRPS33, CIMAP1B, CTNNB1, SUMO2, ADAMTSL1, SSH1, PLEKHM2, FANCM, ST6GAL1, HIVEP1, DECR1, NTAQ1, TMBIM4, RPL18, GCLC, RABGEF1, NCOR2,
FAAP20, CCR1, ANKRD1, ZNRF2, ZNF169, NTNG1, GJD2, LYRM2, C1orf54, SLC23A2, ESR2, PCDHB11, FAM120B, SIX6, MYOM2, RC3H2, NDUFV3, PTPRM, PARG, SYT12, COL27A1, KLK12, TMEM145, SAMD7, SPIDR,
PRDM9, TUBE1, NDRG2, RYR2, NOL7, RABGAP1, LMO7DN, DMRT3, SLC35E4, L3HYPDH, SAP30, NOXO1, PUDP, LUC7L, DACT1, TMEM92, DCAF17, PABPC1, PAXX, MREG, SCAMP5, POLL, CUX1, ATP2A3, STX16,
MRPS18C, AEN, GARIN2, ESAM, TMEM150C, KANK1, ARHGAP11B, PRDX6, SERPINF2, DLGAP5, SLC45A4, KCNK2, TFAP4, VAT1L, AGO2, SLC52A3, VMA12, MOB3B, NAV2, ANO10, VTCN1, CAVIN1, CACNA1E, ING5, HPX,
MTHFD1L, SHLD2, YBX3, PPP1R9A, MYD88, EMG1, CLSTN3, RECQL5, RIDA, MYBBP1A, RPS12, CDC20B, BACH1, MKRN2, ROM1, AXL, PROSER1, CDH7, GUSB, SOX10, CYB5D1, LMTK2, PTCD1, ELOVL6, GSTZ1,
NUP50, NAA20, TMEM41B, SLC52A2, FAS, IQSEC1, NPTX2, PIWIL4, EIF4B, SCGB1C1, TTLL10, TBPL2, IFNGR1, XIAP, TMEM68, TXNDC9, C19orf44, OAZ1, TCTN1, FNBP4, HOATZ, H2AC6, ABHD17C, EHMT1, PLSCR4,
DUSP14, SCN5A, HYAL2, PFKFB3, ZSWIM3, POGLUT3, DYNLRB1, DERL3, DCAF11, OPN4, CLN3, ZNF20, ANO7, FBXO24, PARP16, ZFP28, AGPAT5, DNAL1, RPUSD1, HSPA9, WTAP, KIAA2012, NGDN, IQCB1, CNPPD1,
IL12B, P3H2, FBXW9, MIA-RAB4B, BET1L, METTL4, NR2C1, ZPBP, PLEKHA5, TMX3, ADORA1, SLC35A2, KRABD2, OAZ2, PCMT1, SC5D, ZBTB22, MTFR1L, PERP, ERICH6, NPAS1, SETMAR, TNFAIP6, ZKSCAN8, AAMDC,
PGLS, NES, KCNS1, ETHE1, PPP1R13B, LRRC36, FKBP1A, ALDH1A2, ARMCX5, BSDC1, NENF, PCDHGA1, SF3B5, CDKN1C, DPP9, NEMP1, KLF6, LRRC8A, ACOT8, CCDC186, PDE5A, MSC, IFFO2, S1PR3, KRTDAP,
CYP1B1, USP3, TMEM184B, ZNF628, UBR5, CAMK2G, HUNK, BRD8, COPS5, SLC44A2, ZNF652, ZNF667, RFX1, LIG4, EIF4EBP2, RRP12, ARHGAP22, GREB1, ANKMY2, CCP110, MTNR1B, SEC13, POLR2A, CNBD2, EPB41L4A,
ST8SIA1, TNRC6A, ICAM4, RNF39, BMP2K, DPY30, TRIM16L, SMC3, ASNSD1, CRLF1, PRICKLE2, APEX2, TOB1, TRIP10, PSMD12, MOCS1, IGBP1, PUS3, ZNF175, NDUFC2, POLR1F, NXT1, ASL, RPS3, TIAM2,
NEDD8, EFCAB13, ZNF250, GTF2F2, PHF12, DDX49, USP32, SOCS4, PRSS21, C8orf33, GTF3A, NPM1, TRAPPC4, HARBI1, GAR1, FMN1, GRPEL2, PPP6R1, PLA2G4D, CASP8, HOXD13, GET1, CCM2, ZNF587B, NPRL2,
TBXAS1, DSCAML1, PRPF4, ZFP36L1, DNASE2, ALDH1B1, FBXL7, SUSD2, KMT2C, TMEM147, CUL1, SPAG16, FGR, DRD3, BMP7, CNIH3, TWF1, UQCR10, MED9, UBE2I, KIF21B, KCNH8, SPRYD4, PARVA, BSND,
TAF5, ATM, ZNF277, HLX, VANGL1, ATP6V1F, TNKS2, C6orf120, CDC14B, FAM124B, ARHGEF33, RAB5IF, DMKN, SERTAD2, ZNF334, CATSPERE, TFCP2, NT5DC1, PCDHA1, C11orf98, NKX2-5, STK17A, SPSB3, ACSS3, SOCS7,
ASAH1, HMCN2, RASD1, ZBTB37, COMMD4, CRB2, COPS2, ZFYVE16, MDH1, CFAP184, MS4A1, SUCO, PRMT2, PRR14, TFB2M, PLA2G4A, STAT2, KDM4A, SLC6A2, RNASE4, UHRF1, SEC61A2, ACTL7A, CREB5, SPATA6L,
TREML4, STOML1, KIAA0825, KDELR3, SLC25A15, CHI3L1, UCHL5, RPRD1B, CARMIL2, SEMA5B, PLN, EEF1A1, COPS7A, DMAC2L, PDE7A, THEM4, TOMM34, ZNF562, TOMM20L, SEH1L, CNOT1, CDC45, NOG, ZDHHC17, DUSP5,
DMGDH, ATP5MG, ZFP1, TFIP11, WNT9B, CEACAM7, SH2D7, DMPK, EEF1G, ZNF771, ZNF90, EXTL3, CLN6, CIAO1, TPT1, GATC, WNT7A, IL11RA, SLC39A3, DPAGT1, USP48, NUP93, CDH5, CUL4A, WASF3,
MFSD2B, ZER1, TXNL4B, IL6R, BRIP1, PTTG1IP, DYSF, BMF, DUSP1, FLII, CCDC144A, GLIPR1L1, UQCC2, SORBS1, NUP188, L1TD1, ABCC9, ZCWPW2, TMEM61, CCDC71, ZNF813, SRM, FAM124A, C2CD2, ZNF286B,
ABHD14A-ACY1, SAMD4B, C8orf34, GLRX2, ALG6, DIS3L, QSOX2, CBFA2T2, HADHA, AMPD2, G3BP2, NSMCE3, MED19, ZHX1-C8orf76, GCC1, LYRM7, CAPZA1, ZFYVE26, KCTD4, ZMYND10, TUBB1, SPACA6, INO80B, DCBLD2, IQCK,
STARD10, HILPDA, NDST2, CBLN3, CCN2, P4HA1, CCDC157, SERPINB8, DET1, ACY3, CASZ1, COMMD6, PIGL, P4HA3, SPAG1, TMEM143, RASSF2, NXPH4, SEC11A, HAVCR2, IARS1, SMAD6, ZMIZ2, ADAMTS1, NDUFAF5,
USP24, RB1CC1, XRCC4, CRIM1, PRR36, GPR4, VWA8, CDK19, CDC73, ECI1, SH3BGR, EXOC8, EARS2, PIGK, XPNPEP1, CBX3, TNFAIP3, BICRAL, ABCC10, CACNB1, LEPROTL1, UBE4A, TYW1B, PKN1, GSG1L,
CHMP6, DAB2IP, ENKD1, NDUFA9, HCN1, HMG20A, TMEM234, CD72, ZNF33B, NAV3, MBD3, BIN3, CENPB, CXorf58, CHN1, C3, FBXW11, TLL1, UNC13A, EMX2, ZNF600, TAFA4, PPFIA3, ARRDC3, TLDC2,
P2RY2, LRRC75B, KITLG, SEMA4C, FRG1, PCDHB4, NAPEPLD, BIRC6, ABHD6, FIS1, SBNO2, MMP9, KIF3B, MTHFD2, THAP11, PTEN, MAP1LC3B, VPS13A, FLCN, ZNF180, JRKL, BAG6, YTHDC2, DNAJA2, TSPOAP1,
RAVER2, PFN4, DNAJC22, LSM10, TEAD4, NETO2, SH3GLB2, RAB40B, KPNA3, TTPAL, VCL, SLC26A9, MBTPS1, PCDH7, SMAD1, C14orf180, LRRC20, SNX29, DPY19L1, ARHGEF37, DEPDC4, FTSJ3, CYLD, NCSTN, MRPS31,
BRK1, CASP9, ELK1, WWC1, CA11, CAMKV, GRIN2B, NUCLEOLIN, SDHAF2, NAB1, TCAP, NIF3L1, DAG1, MEIOB, KPNB1, TXLNA, RBMXL1, ABCA6, SGCB, PRKN, CCDC185, LYPD6B, UBTD1, MAT1A, LNPEP,
ELL2, BLOC1S5, SEC24A, EXOC3, COL23A1, ZNF501, DPP7, ITM2A, ACTG2, GUCD1, PFKL, JOSD1, SERTAD3, MYSM1, ADK, POU3F1, MRPS12, ASPA, CFAP73, NYAP1, SMIM20, ANO8, UBE2D2, IER5, TNC,
PXMP2, ZNF610, RRM2B, ACSBG1, PDSS2, USP15, OR2I1, LDB3, FBLN7, SLX4, C7orf25, CDH1, ZNF91, RIBC2, SND1, PCDHA13, HAUS5, ZFP14, EPAS1, SNAP29, CBL, MLLT3, NDUFA7, SBF1, NCAPG2,
HNRNPA2B1, MYBL1, HOXA13, CEP20, ECD, ZNF860, SAMTOR, TM7SF2, ZNF586, SAP30L, PRRC2C, SLC2A13, HNRNPU, MOSPD3, RAD51, SLC25A16, U2AF2, POM121, IRF9, IMP4, ABHD11, ARL2, ZNF440, HMSD, GATD1,
GPAA1, FCSK, TCTN2, DGKE, LRRC28, SNTG1, HSPA12A, NT5E, GDF9, PTMS, ZNF292, ICAM5, DNAJC4, ADA2, PLA2G4C, TMCC3, LDB1, EDN1, COMMD3, OSR2, TRIM52, C2orf76, RHBDF1, LRRC49, RPL36AL,
KYAT3, TRIM33, DUSP18, ATP10B, CNRIP1, TRAPPC2B, ZNF527, ACSBG2, TSR3, DKKL1, FEZ2, SYCE1L, CHUK, ZNF749, DIPK2A, ATXN7L2, SH3RF2, NDUFV1, LAMA5, PSME4, LTO1, SNAP91, FAM222A, SOX13, SENP1,
S100A11, ZNG1B, RAB26, ERCC4, SELENOO, IKBKG, GNGT2, CIRBP, COL16A1, STIMATE, UBQLN2, CTDSPL2, PASK, RPS4X, ULBP3, GALK1, ZDHHC2, TICAM2, CACFD1, GFI1B, HOXB3, IL5RA, LRRK2, BCDIN3D, TOMM7,
BRCC3, SRGAP1, GAMT, ATP5MK, NSG1, ZCCHC9, TMEM238, CTBP1, QPCTL, STK10, RARS2, FBXO46, POFUT1, IFI27L2, IRF1, RGS7, COL9A2, TMEM79, RSU1, RAF1, MRPL49, PLA2G2E, ABRAXAS1, RAB3IL1, CACNG2,
INTU, NSDHL, JMJD1C, DIRAS2, MRPL44, CTU1, C12orf43, ST3GAL1, CUL3, CDC14A, STX3, CHGA, ZNF74, PUS1, CEP170B, CCDC102B, MINAR1, PSMA1, SERPINH1, MAP3K20, RAB11B, UBAC1, CCNYL1, FDXACB1, PPCDC,
ATG9A, SOCS5, KCNH3, FXYD5, MTPAP, TEPSIN, BCL9L, DHX30, NTRK3, MAD2L2, AFMID, C8G, USP10, CD70, MACF1, EDIL3, CYTH3, CRIPAK, TRIP11, EIF2AK2, CRACD, DECR2, CITED1, UBE2G2, PBX1,
ADCY3, ACTL6B, DPM1, CNOT6, THEM6, GPKOW, MRPL38, SYNGR3, DAGLA, RPL3L, MCM6, TTLL3, ALMS1, ARL6IP1, KYAT1, ZNF227, SMARCC1, TOMM70, SETD1B, SPC25, YWHAQ, TAF1C, RANBP3, NYNRIN, WDR12,
RRP36, NDUFAF2, FAM24B, ANXA7, H4C1, CRMP1, KDM1A, ZBTB3, MAT2B, SMG8, JUN, TRAK2, TNNT1, ZNF692, EGR1, GMPR, USF2, MTHFR, CADM2, TCEANC2, ATP6V0D2, GABARAP, NOTUM, CCDC124, CLNS1A,
AGA, PPP1R10, SOX11, PYCR2, ANXA2R, RDH13, SRRM5, RIMKLA, GOLT1B, HROB, TTC5, ASB5, SIPA1L3, URM1, GRSF1, NTRK2, PDCD6IP, LCN10, SPDL1, OXNAD1, DCLRE1C, OCRL, ARRDC1, ACTR3B, FAM53B,
SCARA5, MEOX1, C1orf53, PRPF39, KIF5A, COX17, NOL3, RUSF1, GNAS, ENTR1, UVSSA, ATP6V1G1, CSTB, DGAT1, CWC27, ZNF34, CAPS2, TCERG1L, KHSRP, KAT8, ABCF2, SPEF2, OBSCN-AS1, CHMP1A, FERMT3,
GHRHR, GADD45B, MADCAM1, TEKT4, FAM8A1, YWHAE, UBE2E1, CDC42EP4, GLS, AMMECR1, CELF5, TCEANC, HSPA6, AKAIN1, CFAP99, ANLN, RPS6KB2, DNASE1, TMSB15A, MDGA2, SLC9B2, SIRT2, ATF6B, DLX1, SLC9B1,
MIPOL1, USP30, S100A1, DSC2, SPNS2, PDZK1IP1, TIPRL, RASAL1, PLEKHO1, GPAM, MPLKIP, SP1, PPP3R1, THBD, MAPRE2, HNF1A, TENT5C, SNRNP70, CNOT4, DNM1, HEMK2, LEMD2, XPO1, EMB, PRAM1,
TPH2, BRSK1, CMAS, YME1L1, CCDC97, RPS19, LSM11, FAM89A, LXN, VPS36, SGO1, PTRH1, SLC71A3P, KDM1B, PEF1, GNAI3, RBBP4, ACAD10, TEX15, SEPTIN10, SCLY, ING2, GASK1A, RASGRP1, TUBA1A,
MAPDA, ATOH1, PLXNC1, PALS1, SAMD3, RASA3, CDHR2, THRAP3, MBD6, LNP1, ZNF14, BMPER, LRRFIP2, FKBP11, NR2C2AP, BACE2, KIAA1958, PPM1J, ZNF428, NET1, RNF149, SIRT3, CTDSP2, NELFCD, GPR108,
GDNF, MRPS27, TRAPPC5, RMND5A, KLHL28, POFUT4, PARPBP, PKIB, ZSCAN9, ERP44, RASGRP3, COL9A3, IQCM, ERAL1, PPP2R5B, CAD, ZC2HC1C, ZDHHC7, MYOM1, ZNF296, RRAGD, SLC12A9, SF1, PCDH10, ETNPPL,
ANGPTL1, KARS1, SART1, SSRP1, LOXL1, STOX2, GSAP, RAB5C, CNOT8, SEC31B, VWA5B2, ADPRS, RNASE6, ULK3, RRAGC, RTN2, PRXL2C, RUNX1, STARD9, RTEL1-TNFRSF6B, ANKRD13D, PNPLA3, SLC16A10, DBF4, INSR,
RELB, RPH3AL, TSPAN31, CALU, KCTD17, AIRIM, INAFM2, DLL3, RAB2B, NOP56, ITPKA, PDLIM1, CHD7, BPTF, ZNF134, FNDC4, PAX9, LURAP1, FANCC, ATF7IP2, IQCN, GTF2H2C, WASHC3, PTGES3, AP1S3,
AFG3L2, AFF4, TTC7B, ZNF304, PER1, NAP1L1, DCLRE1A, TCP1, C16orf89, TMED1, TRAV27, ARAF, C5orf47, NANOS3, CRKL, PRKCD, NOVA1, HOXA4, MSMP, PTGIR, FARS2, DHX9, METTL3, ZNF18, SLC5A7,
PRDM14, ZNF213, AP2A2, SUSD4, ARSG, GREB1L, HMX3, BARX1, SSB, ANKRA2, UBFD1, ATXN1L, SEC22A, TRAJ34, SH3GLB1, HSD17B7, ALKBH1, EEA1, NPR2, SUPT20H, ARF5, PCDHB3, ZNF324, RAD17, TMEM268,
TRIM44, SPINT2, HDAC8, SMARCD3, TMEM186, FCRLA, RINT1, PPCS, CCDC88C, RPA3, NAXE, PLCL2, TRIM61, BRME1, MTMR7, C22orf39, KLHL23, CREBL2, EME1, S1PR1, SFSWAP, POLR3K, ARPC1B, CHAF1B, CEP290,
PPOX, PPP1R1A, KATNBL1, TNRC6B, SRFBP1, SACK1E, FAM50B, ARLN, ISCA2, FGF1, SSTR5, CHTF8, DSTYK, ZNF490, LMTK1, MAML1, PCTP, SGTB, AJUBA, PSG8, LAMTOR5, ANO5, INPP5A, SECISBP2, TNFRSF10C,
PHF11, GMPPA, EBF1, PALB2, EML4, TMEM97, CIDEA, RNF139, MCM3AP, ST6GALNAC5, TBC1D22A, SIRT1, TRAM1, BID, TAT, GPBP1, RNASE11, ARL5B, ZSCAN16, RRP1B, CRYAB, AFG2B, MAP3K1, ROBO3, GORAB,
PNP, KIF18A, MET, DNAJC19, PRKCZ, RFX5, DDIT4L, NRARP, CTTNBP2, DLL4, DERA, SPTBN1, POP1, RBFOX2, EPC2, RHOF, VDAC1, RHBDL3, HLA-G, CALD1, AVPI1, COL26A1, GLUD2, HERPUD1, ACTR1B,
STK24, CASD1, ZNF143, ADRA1A, ELOVL3, ZBED4, ESF1, DNAJC30, HSPB1, LIN54, ARCN1, ZNF592, FKBP2, CEP350, KPNA6, LENG8, GALC, SOX12, ZC3H18, ZNF783, PLSCR3, RPE65, CCDC82, SLC18B1, NUP35,
GNG3, RCN1, LPXN, DNAJC5B, SLC35D4, RCBTB2, MOV10L1, KIAA0930, ZNF654, MRPS23, AP2S1, ATAD2B, ZNF280C, WDR7, MAGEB2, PMFBP1, FEZF1, PON3, UBTF, IFT56, RFTN1, B3GALT6, ZNF580, TRAF5, PFDN1,
TYMP, CCDC63, ZNF485, TMEM178A, ANKRD42, SHMT1, CANX, APRT, YEATS2, CCDC86, ABHD17B, RPS24, LSM12, CLCC1, TSHZ2, RIN3, EIF3A, MELTF, CPTP, RHOA, RNF114, PRDM6, PKD1L2, ANTKMT, TIMM50,
POT1, MRPL43, CUL7, PLCH2, VWCE, CDK6, TGIF1, CEMP1, SEZ6, USP9X, NANP, PELO, SGCA, TBC1D4, USF3, SNAI3, PIGF, ZNF791, UBE2F, ARK2C, NAGK, SUMF1, AIM2, MRM1, GLP1R,
DRG1, PANK2, MCF2L2, ZBTB11, NDUFS6, ARL2-SNX15, ZBTB7B, TRGV4, ABHD16A, WBP4, TMEM191C, GRIN3A, SLC9A4, GPATCH8, TTC4, TMEM203, SNRPG, HERC3, PDE6B, ZFP64, ARPC5L, ACSM1, POLRMT, PPP2R5E, ACSS1,
RPN1, STK38L, ZFPM2, CHMP1B, DIPK1B, AIMP2, TPRKB, ENTPD2, TTC22, CA13, RABEP1, CLHC1, UBE3B, EIF3D, PGM3, DYRK1A, ZBTB14, TACO1, EMC4, RNF34, RNF224, CFAP58, PCDHGB5, UBE2G1, UBE2V1,
NAA25, NUDT2, TEX10, USP2, QRICH1, MTMR10, C19orf48P, TMCC2, MYO1F, ZNF543, MATCAP1, COQ3, FAM53A, PRKCH, SLC7A1, IL20RA, DNM1L, MLIP, ZNF230, NELFA, DOCK9, LUZP1, LSR, SLC25A42, SLC22A14,
PKNOX2, DIS3, SACM1L, UBE2R2, RAB34, ZMYND12, DDOST, ZNF385A, SLC39A9, RNH1, NDUFS3, CCPG1, ARB2A, NUDT21, HOXA5, SNRPD1, RBBP8NL, CLIC3, CDKN2A, DCLK2, MARCKSL1, PHB2, SNRPC, CWC25, ATRX,
PHACTR4, EPRS1, IGFBP3, PCBD2, MKRN3, ATG10, YPEL1, PTPRK, GAA, MFSD8, PTPN7, CMPK2, GEN1, ARFGEF1, BBC3, H1-10, CYP7B1, TRMU, CCDC28A, ATG9B, ADAMTS13, MFSD12, GPR37L1, FOXK1, HSD17B11,
CFDP1, TMEM156, CDKL3, GSR, SLC17A5, RAC1, HDDC3, STAM, TRERF1, ACADSB, MX2, GFUS, FHAD1, NCOA3, DLG2, TMEM182, BIRC3, TSTD2, SIMC1, MIEF1, MFN1, APBA1, WDR36, TNFSF13B, ENY2,
FKBP1B, TRIT1, SRPRB, TMEM74B, APBB3, NGF, EPDR1, SAC3D1, UBE2W, MAPK8, SYNGR1, SAMD14, PNO1, DRAXIN, DUSP4, INTS7, PLAT, RBBP9, YIPF6, PRKD1, PDK1, SYAP1, RANBP6, RIPK1, BOLL,
NME7, SLC12A8, FAM91A1, ZNF611, FEM1A, MTUS2, RASGEF1C, SMC5, VOPP1, PILRA, CEP128, SMG6, FGFR2, MED30, SFR1, H2AC11, EFL1, SNTA1, COQ8B, COL5A1, FBXO11, TALDO1, KCNC3, WDR26, VIL1,
MTCL1, E2F6, UTS2B, ZMYM5, ABCA3, ADGRG6, MAP2K3, DUSP16, ZNF322, TMEM165, COL1A1, KIF5B, TRNT1, SLC35H1, MRNIP, FRAT1, ITPKB, NAP1L4, PIGH, PTPRG, ZBTB25, HASPIN, MRPL24, PRNP, RANBP17,
APEH, LILRB1, AHR, ZGRF1, COPS8, PLIN1, ZNF286A, DCAF16, TMEM229A, ACAA1, FGFBP3, SNRPB2, NOM1, ATP2B4, GHRL, SLC44A4, SEPTIN11, DNAAF8, R3HDM4, HAPSTR1, SLC43A3, RNF5, QRFP, MCF2L, RHOG,
KATNA1, SFXN2, STAM2, ETNK1, EFCAB11, NDUFS1
